Organism: Sus scrofa
Source: Gene Ontology annotations
Aspect: biological process
Evidence codes: IEA electronic annotation

Genes annotated directly (3):
- ALDH3A1 (aldehyde dehydrogenase 3 family member A1): involved in, IEA
- CAT (catalase): involved in, IEA
- XPA (XPA, DNA damage recognition and repair factor): involved in, IEA

GO term: UV protection
Any process in which an organism or cell protects itself from ultraviolet radiation (UV), which may also result in resistance to repeated exposure to UV.
Identifier: GO:0009650
Synonyms: ultraviolet protection
Parent terms: is a response to UV
